Organism: Homo sapiens
Source: DGIdb

Targets (10):
- ABCB1 (ATP binding cassette subfamily B member 1): PharmGKB
- ABCC4 (ATP binding cassette subfamily C member 4 (PEL blood group)): PharmGKB
- CSF2 (colony stimulating factor 2): NCI
- CYP1A2 (cytochrome P450 family 1 subfamily A member 2): DTC
- CYP2C19 (cytochrome P450 family 2 subfamily C member 19): DTC
- CYP2C9 (cytochrome P450 family 2 subfamily C member 9): DTC
- CYP2D6 (cytochrome P450 family 2 subfamily D member 6 (gene/pseudogene)): DTC
- CYP3A4 (cytochrome P450 family 3 subfamily A member 4): DTC, PharmGKB
- SLC2A4 (solute carrier family 2 member 4): NCI
- TFAP2A (transcription factor AP-2 alpha): NCI

Compound: INDINAVIR
